# regulation of centriole replication

Organism: Canis lupus familiaris
Source: Gene Ontology annotations
Aspect: biological process
Evidence codes: IBA biological aspect of ancestor; IEA electronic annotation

Any process that modulates the frequency, rate or extent of the formation of a daughter centriole of an existing centriole.

Genes annotated directly (6):
- CEP295 (centrosomal protein 295): involved in, IBA; IEA
- CEP76 (centrosomal protein 76): involved in, IEA
- ALMS1 (ALMS1 centrosome and basal body associated protein): involved in, IBA; IEA
- STIL (STIL centriolar assembly protein): involved in, IEA
- C10orf90: involved in, IBA; IEA
- SPICE1 (spindle and centriole associated protein 1): involved in, IEA

Further genes annotated to more specific terms (9):
CDK5RAP2 PPP1R35 KAT2A CEP120 NUP62 SAXO6 CCDC15 SASS6 RBM14

Identifier: GO:0046599
Parent terms: is a regulation of centrosome duplication; is a regulation of organelle assembly
Regulates: regulates centriole replication
Child terms with annotated genes: negative regulation of centriole replication (4); positive regulation of centriole replication (7)
